# Zeitz-Han retinal dystrophy

Organism: Rattus norvegicus
Source: Rat Genome Database disease ontology annotations
Evidence codes: ISO sequence orthology

A retinal degeneration that is characterized by a variable retinal phenotypes, predominantly described as rod-cone dystrophy with some patients clinically diagnosed as having retinitis pigmentosa, but also including cases of cone-rod and cone dystrophy and that has material basis in homozygous or compound heterozygous mutation in the ubiquitin-associated protein (UBAP1L) gene on chromosome 15q22.

Genes annotated directly (1):
- Ubap1l (ubiquitin associated protein 1-like): ISO from OMIM

Identifier: DOID:0081462
Synonyms: RETINAL DYSTROPHY, ZEITZ-HAN TYPE
Parent terms: is a retinal degeneration
